Organism: Homo sapiens
Source: DisGeNET, curated associations
Class: Congenital Abnormality

Associated genes (4):
- SRPX2 (sushi repeat containing protein X-linked 2): score 0.53; GENOMICS_ENGLAND, ORPHANET; 1 papers
- CCND2 (cyclin D2): score 0.30; CTD; 1 papers
- PI4KA (phosphatidylinositol 4-kinase alpha): score 0.30; ORPHANET; 1 papers
- ADGRG1 (adhesion G protein-coupled receptor G1): score 0.30; ORPHANET; 1 papers

Disease: Perisylvian syndrome
UMLS: C1845668
